# 16391795-Table3

Organism: Homo sapiens
Source: Harmonizome dataset GeneSigDB Published Gene Signatures
Set type: PubMedID
Association: gene-PubMedID associations by PubMedID of publication reporting gene signature
Measurement: association by data aggregation

Genes (65):
AGFG2, AQP2, ARID5B, ARL17A, ATP8A1, BARX1, BAX, BAZ2A, CACNA2D3, CALCOCO2, CAPS2, CFC1B, CIB1, CLTRN, COPS2, CYBB, ERCC2, FABP6, GALNS, GPR87, GSTO2, HAND2, IL22RA2, KAT2B, KHDRBS1,
LDB2, LIFR, LRP1, NLGN3, NMB, PAPSS1, PHYH, PISD, PJVK, POFUT3, POP5, PRKAG2, PRKD3, PRMT2, PRR5, PTPN11, RAB30, RAD51B, RANGAP1, RPS3, SARM1, SLC25A24, SLC26A7, SLC4A2, SLC4A9,
SMOC2, SMR3B, SOX2-OT, SOX30, SSTR1, SUPT3H, TBC1D16, TCERG1L, THBS3, TRAK2, TRDN, TRPC5, UBE2D3, VTI1A, ZBTB11

Study: PMID:16391795
Link: http://genesigdb.org/genesigdb/signaturedetail.jsp?signatureId=16391795-Table3
